# joubert

Organism: Homo sapiens
Source: Harmonizome dataset GeneRIF Biological Term Annotations
Set type: biological term
Association: gene-biological term associations from literature-supported statements describing functions of genes
Measurement: association by literature curation

Genes (26):
- AHI1 (Abelson helper integration site 1)
- ARL13B (ARF like GTPase 13B)
- ATF4 (activating transcription factor 4)
- ATXN10 (ataxin 10)
- B9D1 (B9 domain containing 1)
- CC2D2A (coiled-coil and C2 domain containing 2A)
- CEP290 (centrosomal protein 290)
- CEP41 (centrosomal protein 41)
- CPLANE1 (ciliogenesis and planar polarity effector complex subunit 1)
- CSPP1 (centrosome and spindle pole associated protein 1)
- INPP5E (inositol polyphosphate-5-phosphatase E)
- KIF7 (kinesin family member 7)
- LCA5 (lebercilin LCA5)
- MKS1 (MKS transition zone complex subunit 1)
- NPHP1 (nephrocystin 1)
- OFD1 (OFD1 centriole and centriolar satellite protein)
- PDE6D (phosphodiesterase 6D)
- RPGRIP1L (RPGRIP1 like)
- SHH (sonic hedgehog signaling molecule)
- TCTN2 (tectonic family member 2)
- TMEM138 (transmembrane protein 138)
- TMEM216 (transmembrane protein 216)
- TMEM231 (transmembrane protein 231)
- TMEM237 (transmembrane protein 237)
- TMEM67 (transmembrane protein 67)
- ZIC1 (Zic family zinc finger 1)
